Regulator (lncRNA or gene): LINC01006 (RNF32 divergent transcript)
Species: Homo sapiens
Database: LncTarD

Positively regulated targets (1):
- CTNNB1 (catenin beta 1): Lung adenocarcinoma, ceRNA(miR-129-2-3p), cell proliferation(+);cell invasion(+);cancer progression(+);epithelial to mesenchymal transition(+);WNT/beta-catenin signaling pathway(+); PMID 33753463
